microtubule (GO:0005874)
Rattus norvegicus, miEAA, GO Annotations indirect mature

microRNAs (12):
rno-miR-290, rno-miR-1-3p, rno-miR-206-3p, rno-miR-21-5p, rno-miR-221-3p, rno-miR-17-5p, rno-miR-24-3p, rno-miR-34a-3p, rno-miR-181d-3p, rno-miR-222-3p, rno-miR-140-3p, rno-miR-187-3p
